spontaneous exocytosis of neurotransmitter (GO:0048792)
Mus musculus, miEAA, GO Annotations indirect mature

microRNAs (10):
mmu-miR-1199-5p mmu-miR-298-5p mmu-miR-323-5p mmu-miR-329-3p mmu-miR-338-3p mmu-miR-362-3p mmu-miR-362-5p mmu-miR-466i-3p mmu-miR-5135 mmu-miR-709
